Organism: Gallus gallus
Source: Gene Ontology annotations
Aspect: molecular function
Evidence codes: IBA biological aspect of ancestor; IEA electronic annotation

Genes annotated directly (1):
- PGM2L1 (phosphoglucomutase 2 like 1): enables, IBA; IEA

GO term: glucose-1,6-bisphosphate synthase activity
Catalysis of the reaction: 3-phospho-D-glyceroyl phosphate + alpha-D-glucose 1-phosphate = 3-phospho-D-glycerate + alpha-D-glucose 1,6-bisphosphate + H+.
Identifier: GO:0047933
Parent terms: is a kinase activity; is a phosphotransferase activity, alcohol group as acceptor
